# nuclear migration during mitotic telophase

Organism: Candidozyma auris
Source: Gene Ontology annotations
Aspect: biological process
Evidence codes: IEA electronic annotation

The dynein-driven microtubule based nuclear migration, whereby daughter nuclei are positioned away from the cell division site prior to cytokinesis.

Genes annotated directly (1):
- B9J08_003034: acts upstream of or within, IEA

Identifier: GO:0090561
Parent terms: is a nuclear migration along microtubule
